# DNA ligase activity

Organism: Nakaseomyces glabratus CBS 138
Source: Gene Ontology annotations
Aspect: molecular function
Evidence codes: IEA electronic annotation

Catalysis of the formation of a phosphodiester bond between the 3'-hydroxyl group at the end of one DNA chain and the 5'-phosphate group at the end of another. This reaction requires an energy source such as ATP or NAD+.

Genes annotated directly (2):
- CAGL0I03410g: enables, IEA
- LIG4: enables, IEA

Identifier: GO:0003909
Parent terms: is a ligase activity, forming phosphoric ester bonds; is a catalytic activity, acting on DNA
